# fibular aplasia

Organism: Homo sapiens
Source: Harmonizome dataset HPO Gene-Disease Associations
Set type: phenotype
Association: gene-phenotype associations by mapping disease genes to disease phenotypes
Measurement: association by data aggregation

Absence of the fibula. (Human Phenotype Ontology, HP_0002990)

Genes (8):
AMER1, BMPR1B, FLNB, GDF5, LMBR1, RBM8A, TBX15, WNT7A

Link: http://compbio.charite.de/hpoweb/showterm?id=HP:0002990
